Organism: Mus musculus (genes given as human orthologs)
Source: Harmonizome dataset Allen Brain Atlas Adult Mouse Brain Tissue Gene Expression Profiles
Set type: tissue
Association: gene-tissue associations by differential expression of gene across tissues
Measurement: gene expression by in situ hybridization

High expression (984):
CAVIN1, NARF, COPS5, UCP1, UTP6, DNAJC25, MVK, PRDM4, APOA4, ATP4B, DCN, TRIM33, ATP6V1F, CMTM2, ARL14EPL, TSACC, TMED1, HEBP2, NCCRP1, TACR2, DCUN1D4, ENGASE, EDN3, GMPR, HTR3A,
IL18BP, CHMP1A, DCAF15, BBS7, NIPAL1, PLEKHA3, CHMP3, ASTE1, GNE, ALMS1, TRIM72, AEN, CDC34, LSM3, CPNE1, NAALADL1, CABP2, PKN1, PFN2, EIF5B, SLAIN1, ADAM9, G6PC2, NOD1, TAGLN2,
COL14A1, SYNCRIP, RHOJ, TMEM231, TM2D1, RTN3, EIF4B, CD151, ZNRF2, MAP3K11, QTRT2, SMAD6, USP48, EHMT2, BABAM2, MRPS21, TRIM6-TRIM34, SAMM50, MRPL20, RNF181, TMEM242, ZNF511, CDKL4, STBD1, BCAM,
SLC9D1, WDFY4, NSUN5, ASIC5, SIT1, TMPRSS5, STK32B, DUSP28, WDR5B, VAC14, RFK, ZNF559-ZNF177, CAST, HSPBAP1, BFAR, KLHL12, LRSAM1, KIFC1, MFSD8, MARVELD2, URB2, CSNK2B, PCYOX1L, FARSA, HAL,
ZNF444, TYW2, FLNC, SOWAHD, GHRH, LYSMD1, MRPL10, AGPS, RAB22A, WDFY3, METTL14, ZNF804B, SLC15A5, SPTY2D1, SLBP, C16orf54, NOXRED1, MPLKIP, ZCCHC2, MIEN1, ARB2A, DRC3, FFAR4, ZFP37, MRPL12,
RBMS1, SLC9A7, COQ10B, KRT28, RAB2B, KRT13, TRMT10A, ADAMTS17, MOB3C, ACO2, IHH, PFDN2, CNN1, KCNQ2, PAIP2B, OR13G1, TANGO2, CXCL10, TAS2R1, DCTD, CEACAM19, UBR1, ALKBH4, PIK3CG, LIPE,
LAMB3, ZFP1, TAPT1, ITGAX, HIKESHI, PRELID3B, LGALS3, PTGES3, SPATA9, GJA3, STPG3, SLC39A4, LRRIQ3, PIP4P2, PARP3, ZNF519, SGCA, ARMH3, NIM1K, CDX2, FAM199X, GPX2, DHX34, SMO, LOC390937,
WWC2, AANAT, CDK2AP1, KHK, HPD, UFSP2, MARF1, FDXR, SMAD1, RRP12, HOXC10, COPS3, LSM4, MRPS22, TBC1D16, POPDC3, CHCT1, EPC2, SAMD3, MFAP1, CAPRIN1, GPR137, BICDL1, WDR76, PHF6,
RPP30, SGCB, EDA2R, ITSN2, SLC11A2, CCDC102A, STK35, TIRAP, PRSS37, SVIP, PPP2R2B, GALNT12, TAS2R60, KARS1, SCAPER, BLMH, MSH2, VSX1, LATS1, HSD17B7, CBLIF, NME2, SLC7A2, CPLX1, SDF2,
KLRG2, RTKN2, PRAM1, POM121L2, CDCP2, PILRB, SGCD, CUL4A, INTS1, AHNAK2, ACR, PSTPIP2, MAPRE1, MARCHF2, P2RX3, HMGXB3, POC5, TRIM35, TNNI1, ASB6, EIF6, GLRA4, CISD2, TERB2, RPL35A,
REEP4, ADAMTS3, DHRS3, ATIC, FAM169A, PEX14, MAFG, VTA1, LAT2, GHSR, KASH5, PTER, UBE2L6, MMP13, RPAP1, ITGB4, FUT2, TBC1D2, TRMT1L, TIGD4, SPMIP9, HLA-A, IL7, MRPL39, TAOK3,
DMAP1, SSR2, VEPH1, FASTK, ALKBH6, CDC5L, ITPR3, AKR1C3, HECTD1, CIDEC, REN, VWA2, RFC1, GSTZ1, MAGEA11, CEP170B, DOK4, SYK, MME, ACSM5, PARD6A, SIAH3, SUDS3, METTL24, SERTAD2,
BAG2, TWNK, GSDMD, RADX, RAB32, RPS18, MYO1A, ALKBH5, CYP51A1, RIOK3, SCEL, MRC1, MTF1, MALL, SQSTM1, GLB1L, ZBTB1, MSH5, ADORA3, PGAP4, BCL7B, ARHGEF11, ISG15, KLHL24, FGF21,
UBE2V1, MRPS35, FPGS, CNKSR1, OAZ2, SLC7A6, PBRM1, KRT25, BFSP1, CXCL16, RGS19, ZNF48, LRBA, PNKP, TRAPPC2L, NAA15, ALS2CL, SLC27A4, ITPRIPL1, SMG9, HEMK2, GFOD2, F13B, PAM16, NKRF,
KGD4, SNX8, HPN, SHISAL2B, PKP1, TOB2, AGFG2, SENP8, CBR1, ZNF274, GBGT1, ELOVL2, BCKDK, H1-3, NINJ1, TSEN54, RUNDC1, SEPTIN14, SLC38A12, LRP3, TK1, FBXO5, MCC, CYB5R1, IDUA,
GALR2, ZNF2, AXIN1, ANXA4, C1QTNF12, DHDDS, MYLK4, SLC44A3, SYT3, B9D1, LIMK2, GPR157, RBCK1, PIGK, NAA10, CTCF, ARID5B, ZDHHC6, OLFML2B, NFE2L2, BHMT2, SKA1, TREX2, HAPLN1, LETMD1,
CALCB, BCAS3, RNASEH2A, STC1, SLC5A7, GNG3, FZD8, ADAM7, CYP2R1, UBQLN1, ANKS1A, STX2, TXN, PTGR1, PPM1K, ANAPC2, COX10, CASP14, MEN1, ZNF790, LRCH4, RPS6KA6, ANKFN1, HARS1, JAKMIP2,
PACRG, SIGMAR1, TMEM80, TOPBP1, DNMT3A, ERBB2, SKP1, LIPI, VSIG10L, NOP9, CCL1, DNAAF5, ALG2, CAMKMT, CYP4A11, CNNM2, RUFY1, MARS2, FMO3, NRF1, LRRC14, ARL6IP6, SMPX, SIAH1, SELENOO,
CCDC126, CAMSAP3, ZNF322, MICALL2, ACOT9, G3BP2, CEP295, SYNRG, NXPH4, ANKRD11, BPIFB6, SURF2, UGP2, ARHGEF18, ISG20, FMR1, PAPPA, PAFAH1B1, PARP16, RGL2, AGAP1, CDKN2D, WTAP, ALLC, PDILT,
STX6, TTK, GOLT1B, MBNL3, RO60, POU2AF2, MAGOHB, INO80D, C10orf88, PPARGC1B, TP53BP2, MVB12B, UTS2B, MOGS, SPATA31F1, UCKL1, SLC9A8, GEM, ACBD3, TINF2, CCDC32, C1orf56, SMIM19, GPSM1, HOXD9,
GMNN, CHMP1B, TIGD3, DLAT, PSMD6, C1QTNF5, FBXW8, GZMH, UTF1, ASGR1, CLTA, OSGEPL1, INKA1, COL6A6, UGGT1, CLHC1, SIRT5, DDX51, ANKRD49, HSPB2, KCNS3, B4GALT5, TYW5, CD2BP2, IL2RA,
MRPL45, BCAP31, GCLC, NDUFB4, NHP2, TYMS, GMFB, SYTL5, S100A10, KATNIP, OAS1, LSM1, ATP23, CMC2, SYT4, STC2, GAS1, SYT15, HSPB1, CLCN6, TMEM79, FAM89B, MAGEA10, MIMS1, SIAE,
NUBP1, IL17A, MSN, GPATCH11, PAK2, ACRBP, SNX20, EIF3D, TCF7L1, FUT1, SLC7A5, FAM120B, CRYGB, WNT2B, SPINT4, RAB13, ZBTB41, ZSCAN22, BID, TMTC1, THOP1, RPRD2, KHDC4, PRRG1, C11orf97,
PRELID3A, CCDC85B, CFAP52, BTNL9, MGAT4A, TMEM184B, EXD1, GTF3C5, NT5C1B, ASXL1, SMIM20, MYC, ZNHIT1, CFL2, TMEM43, HOXC11, BNIP3, DUS1L, DLX1, DNAJC13, MRGPRD, INSRR, COQ3, NIT1, ACLY,
RNF168, CTDNEP1, CDA, CISD1, RAD17, CDYL2, DUSP7, ELOA, TM9SF2, LHX2, NSD1, CFAP221, FAM90A1, ARHGAP22, MS4A6A, OR4C3, MYO1G, HOMER3, NR2C2AP, LSS, P2RY2, TGIF2LX, H2AZ1, THADA, PTGFR,
SCN9A, STAT3, CCDC186, TGIF2, PMS1, ARHGAP23, ZMYM2, PHKG2, PRR5L, SPTLC1, ABCA7, EVI2A, COMMD9, CAPN7, SCAND1, DNAJC21, CORO1C, MSANTD3, RALA, SYCP1, ATR, MSH4, PGLYRP2, TFB1M, RARS1,
PNKD, ATP9B, PIGX, PLAAT3, MPPE1, DDX28, CBFB, SCAMP3, SLC13A2, TIMM17A, MC4R, GFUS, NUTF2, GOLGA4, LARP4B, PIGO, NAGK, CAMSAP1, TMUB1, ITSN1, POLM, KCNJ1, CYP4F8, FKBP11, WDR1,
TMEM140, PDGFA, LMO2, MTRES1, PILRA, SART3, FDXACB1, CCDC83, SLC19A2, RIT2, KCTD9, RABEPK, LOC100130301, BANK1, PCYOX1, CDV3, ADGRG7, PRRX2, RPL28, TMEM42, PFDN1, RPP21, FAM171A2, TMEM50B, SPAG4,
GLS, COPRS, CMTM4, NUP98, GPR143, UPK3BL1, B3GNT8, BABAM1, BCL9L, LRP5, MRPS6, PAX8, MOAP1, PLAAT5, TPRA1, LYZL6, NCOA7, ATP6V1G3, GET3, RCSD1, FARSB, TM7SF2, RAB20, ZNF287, THNSL2,
RADIL, STIP1, KLC2, NDUFA12, CTRC, MFSD6, PNPLA2, CCDC120, NYAP1, ZNF618, DNAJC15, TSPO, MINAR1, NUDT15, SIGLECL1, DNAJA1, RALBP1, LRRC75B, RPS20, IGSF6, THOC3, SMIM1, LENG1, GSDME, PEX6,
SERINC4, KDELR2, SKAP1, CYP2U1, ANGPTL2, PAXBP1, SNRPB2, MED31, MRPS5, ZNF276, PRDM15, TAF1B, TTC3, TCP11L1, ATP5MF, ZNF382, LPIN1, ANXA2, CHCHD10, ZDHHC9, HAPSTR1, VPS4A, BDKRB2, TBC1D2B, YOD1,
ABCB8, YJU2B, MAPK6, EXOG, TEX26, LRRC30, GNAZ, SI, ST3GAL3, MGST2, NEUROG3, FUT9, CD300LF, GABPB1, PIGZ, MMD2, SAXO4, C8orf33, TMA16, SELENOI, PRMT9, RNF208, EXOC4, DOCK8, CIBAR1,
TNFSF14, FANCE, TRAF2, RPL7A, FAABTP, GCGR, TSSK3, CHPF2, NOL3, MPST, ECSIT, TCHP, KCNC4, ATP9A, USP14, CD79B, SETBP1, TNRC6A, RGSL1, PRXL2B, GARS1, KMT5A, GPR108, TEX264, LIMS1,
SPATA21, PFN3, PRRX1, HCFC1R1, CD34, CYP7A1, CNIH1, NGDN, CBX3, NUP160, COL7A1, TMEM147, RGS6, UIMC1, TRIP4, NEUROG1, ARFGEF1, MYB, TOMM20, FZR1, C10orf62, IL16, HSPB7, DHRS11, OLA1,
LAMTOR1, G0S2, ACER2, SMS, UTP14A, GPHA2, MED18, SRR, ASPG, CYCS, KLB, DIPK1A, LMO4, SFR1, MOSPD1, ZNF384, WNT10B, CPEB1, JUND, TALDO1, BSG, NUDT4, RNF223, TAMM41, GPR183,
STAT2, ACTR1A, DNAI7, HTRA3, FLT4, KDM2B, MVB12A, ZNF764, CSRP2, TRARG1, PPIB, PFKFB3, A4GNT, NRG4, GLUD1, PTPRR, MSTO1, ZZZ3, STYXL1, NLRC3, SLC19A3, RAD21, TRAF1, SNURF, MFSD1,
PJVK, ZNF580, RDH16, GTF2F2, CASS4, AGTR1, VDAC3, EIF3B, TMEM267, CCDC34, ELMOD2, GIP, CC2D1B, LCOR, AFF4, LOC728763, ZC3HAV1L, ADH7, RIN2, ZNF711, SPP1, YIF1B, ADH5, MZT2A, TASP1,
INAVA, EVA1A, NUAK1, LCP1, GNAT1, TUBAL3, FSCN3, GLIS2, PROKR2, SLURP1, UBA1, ADAM19, FRMD5, LRRFIP1, RALB, WDR81, UFC1, NXNL2, MAP3K14, S100A13, HADHA, TGM1, WNT1, CHRM2, RPL37,
HORMAD2, OSTC, ACADS, MRS2, C5orf47, ATP4A, ANKRD29, SPTLC2, MPND, TRIM47, SERPINA3, ATP6V0A1, APLP1, CSNK1D, CD53, CMAS, GFI1B, GTF2B, MRPL51, TSC22D4, NTF4, SLC4A8, PLA2G4D, SLC30A9, ESS2,
MSMO1, EXOSC1, ADORA1, LUC7L, DDIT4L, OR51I1, ANGEL2, DMRTA1, ATP6V1E1

Low expression (606):
EPOR HIF3A TMEM237 LTBP1 PDX1 ACOX1 AKR1C4 ZCWPW1 CCNYL1 SLCO6A1 KCNK15 SNX15 KRTAP13-2 MRGPRX4 ADAMTS9 LCN10 SPHK2 YJU2 HEPHL1 FCSK ZDHHC23 TAB2 NR2F1 CCDC117 ANAPC16
REM1 COMMD3-BMI1 ANO1 SMOX OXGR1 CCBE1 UBXN10 MICOS10 PDE5A SLCO2A1 SLC15A3 EIF3L SMARCC2 KRT24 FBXO4 TEX38 DPEP2 SAR1A HDAC4 SERGEF APPL2 RTL6 XYLT2 LY6G6C ILK
BTBD7 SACK1C PSMG3 ZNF496 ZEB2 SLC39A1 ADCY6 CASP7 TSKU NUP153 RGMA OVCA2 GOLGA2 CYP4F12 GPAT2 VPS37D IFITM5 SEMA4C VRK1 YTHDF3 DNMBP TRIL PKNOX2 LRWD1 SLC12A7
LURAP1 SS18 UCMA CLEC4M RNF212 IFT38 OR9A2 CDC6 RHOBTB2 UGT2A2 LRCH2 ZNF717 GRM6 CSF2RA ABRAXAS1 SH3KBP1 ITCH CYYR1 PTGER3 TUBGCP5 HENMT1 SPMAP1 ADAMTS10 DDX31 PLK5
C1QC ARMC10 EEF1G SRSF10 PIWIL4 FSHR GALNT15 C6orf120 PNISR HOATZ SH2D7 CCNG1 SAMD11 UGT2B17 SPMAP2L AS3MT TROAP C1orf54 USP2 JPH2 AGMO BHLHE40 SNAI3 FLVCR1 WNK2
SELENOW RFLNB PTAR1 MAD2L2 BANF2 TMEM212 LIX1 ANKK1 IYD MDM4 SELENOV IDE DNAL4 CXCL14 RAB33A UCHL5 ADNP2 XRRA1 GRK3 SPATA2 MPV17 YEATS4 LRRC59 CYP11A1 GTPBP10
TMEM168 TAF6 WLS COCH SPG21 ADGRD1 WDR43 CUL2 RETREG2 ADAM29 NUDT16L1 CNPY4 PCDHGC3 OTUD6A NLRP2 DNTT EPS8L2 MTARC2 PLTP CCDC154 PRPF38B CPXM2 C6orf62 SNX33 ZBTB11
CCNY SLC9A5 STXBP4 TRAM1 TRIP11 PLAGL1 FAP ZC3H10 OR4B1 COQ8A HOXA7 CPSF7 TEDC2 FOXF2 CLMN KAT2A RHBDL1 AGBL5 SOX2 KIAA0825 MYADML2 ZNF280B MMP20 MMP12 YPEL2
BMP2 MRPL17 PNPLA1 KHSRP VOPP1 MTRF1L FADS2 ARL6IP5 FKRP PARP8 PTPN4 VPS52 GALC VPS13B SAYSD1 PPP1R3D COL8A1 SNRNP35 DOT1L SLC23A1 EYA2 LAG3 UAP1L1 ZKSCAN2 CTDSPL
SLC5A9 GRIP1 KRT40 BARX2 PRSS57 CES4A IGFBP4 LOC102288414 ALX1 KCNF1 CSTF3 XCL1 ERG RNF6 ZNF664 FAM234B OR2V2 ABI1 CHRAC1 CENPP TAFA2 NYAP2 MAMDC2 DKK1 MFSD11
NR2C2 KDM4B DYNLRB2 NOB1 RING1 CHRM5 PPRC1 EXT2 HSPA2 SUPT5H ZC3H11A FXR2 C9orf152 KLF5 PRR14 SH3RF3 CYLD SUN1 PSAP NHLH2 VCF1 RINT1 SETX LAMB1 DXO
KLHL22 UQCC6 SEMA3G RSBN1 HNRNPC RSPH14 RPP25 NSF MISO1 NCOA3 C9orf43 CNOT10 GARIN1B MFSD12 TRIO PTPN2 SNAI1 TBC1D20 PIK3R5 TMED10 CUL1 TMEM68 FERRY3 PTPRN2 DNM1
LARGE2 GAS2L1 SCP2D1 PTHLH PPP1R15B TOX4 FXYD1 SLC16A11 CD300A CCN5 ECRG4 CHRNA9 LSR CCNT1 SNX9 VLDLR QSOX2 MAP3K19 MPP2 KYNU ZNF668 TRAF4 SLC6A20 NCOR1 MYOM3
ARFGAP2 CCDC28A IGF2R STK38 PATZ1 MICAL2 RASD2 CLP1 CAND2 ADAMTSL1 CNGA2 DRAP1 YWHAE IL17RE MAGT1 PPP3CB ADAM12 CTDSP2 VHL RGL3 PPFIBP1 ARL3 C12orf57 ARHGEF39 DNAJC4
OR4D6 SUCLG2 HIPK2 H2BC18 SLC1A3 UTP15 SSR4 CPNE5 SLC28A1 DCTPP1 CLCN1 DRP2 TNRC6B NFKBIL1 C1QA PUM2 ARHGAP42 TPRKB PCMTD2 MTMR4 RRP15 TRPV4 TFAP2D HSPA4 AFG3L2
MAGEE2 EVC WFIKKN2 GAS2L3 DDX18 CCN1 ERO1A TEX44 SMAD2 APH1B ERGIC1 TADA3 ZNF641 FAM174A PSMB10 BAIAP2 ZNF346 CCL20 ACVR2A SIRT4 SECISBP2L GPR132 RER1 LACC1 VAX1
SMAGP LIMS2 TSPYL1 TGS1 FCER1G SETDB1 PISD IL5 CYP46A1 SSNA1 CYSRT1 VWA3A PIP5K1A SSH1 NEIL3 CBY1 PHF13 FBXL5 STAP2 MAST4 OSBPL3 PRND GPR21 GPR146 C5orf46
NOAZFP SNX24 ADAM21 ZFP36L1 RAB28 NOCT SELL ALG8 POP4 AP1G1 GDF10 OXCT1 ASPH STXBP3 INTS14 ZNF142 TSSC4 MFRP PPP1R11 BARHL2 BCL9 ZNF644 MTHFS CCDC138 GPX8
B3GALT2 CRIM1 GNA12 RLN1 PARD6B CHAF1A LRP4 SRFBP1 HYOU1 ITPA WHR1 FAM20A ITM2B ACSBG1 TRPC7 HACL2 EDNRB PSMA1 RNASE12 TIAM1 RNF114 OCIAD2 CNOT9 PAPOLG AMELY
DEUP1 JADE2 SPAG8 PABPC4L CA5A CYP4A22 SYNPO2L ECHDC1 ID3 GRN STUM LMBRD1 PLPPR1 KIF4A TMEM236 STX5 RAB6A RNF24 RAP2A GLI3 DARS2 CTSF ARHGAP19 NSMCE4A CNTROB
TRMT2A IRX1 SLC6A19 FUCA1 SBDS SLC1A2 ZNF827 CATSPERD TMEM64 EFCAB5 MAST3 SLTM MDH1 SEC63 PDE4DIP NUCKS1 RICTOR NDFIP1 CTNNB1 DGKA SHANK2 TWIST2 AGL TAX1BP3 PALM3
UTP11 RGR SLC6A1 CALB1 SYNE2 DNER PPP2R2C SLC25A18 NR2F2 TMEM222 RARS2 SAXO5 OAF FRMPD2 PCDHGA7 PHPT1 SRSF6 FGD4 FNDC8 H2AJ RB1 TGFB1 MAN1A2 SLC13A5 RAD9B
WNT16 KBTBD2 KIF23 AMMECR1L TECRL MYO9B NEURL3 HNRNPK EIF5A THRAP3 VPS26B MBD6 PSME3IP1 PEX11A CSRNP3 CFB VPS33A SUSD6 TRPS1 TFAM AKT2 TTYH1 BBS9 TRIM8 PRDM14
GSTK1 MPV17L2 IQGAP2 KLRG1 MLLT1 EPB41L2 FMNL3 KRI1 AQP2 APIP CERS2 LARS1 SMIM23 TMEM245 ATPSCKMT EPHX4 PTGIS C7 RELL1 TSPAN15 PWWP2A CEBPD ZFPM2 SLC25A19 CTSA
CHCHD3 PRRC1 FAM181B ARFGAP3 ITGB8 PDCD1

Gene list: r7 portion of ambiguous motor nucleus
